hsa-miR-941
Homo sapiens, Harmonizome dataset MiRTarBase microRNA Targets

Link: http://mirtarbase.mbc.nctu.edu.tw/php/detail.php?mirtid=MIRT036560
Set type: microRNA
Association: target gene-microRNA associations from low-throughput or high-throughput microRNA targeting studies
Measurement: association by data aggregation

Genes (26):
ARMC7, ARSB, ATAD2, BHLHE40, CDC20, CDC42EP4, CKS1B, CREG1, DDB1, DYM, EIF4H, FTH1, G3BP1, GRK5, GTF3C1, P4HA1, PFN1, PIGS, PPP2R1A, PWWP2A, RCC1, RPS7, SGSH, STAMBPL1, UBA2,
XRCC6
